# thrombocytopenia

Organism: Drosophila melanogaster
Source: Alliance of Genome Resources disease annotations
Evidence codes: IEA electronic annotation

A blood platelet disease that is characterized by low a platelet count in the blood.

Associated genes (48):
- CG4017 (uncharacterized protein): implicated via orthology, IEA based on CPB2 (Hsa)
- scb (scab): implicated via orthology, IEA based on ITGA2 (Hsa)
- CG4408 (uncharacterized protein): implicated via orthology, IEA based on CPB2 (Hsa)
- mys (myospheroid): implicated via orthology, IEA based on ITGB3 (Hsa)
- WASp (WASp): implicated via orthology, IEA based on WAS (Hsa)
- Act42A (Actin 42A): implicated via orthology, IEA based on ACTB (Hsa)
- CG18417 (uncharacterized protein): implicated via orthology, IEA based on CPB2 (Hsa)
- if (inflated): implicated via orthology, IEA based on ITGA2B (Hsa)
- alphaTub84D (alpha-Tubulin at 84D): implicated via orthology, IEA based on TUB1 (Sce), TUB3 (Sce)
- Ets65A (Ets at 65A): implicated via orthology, IEA based on FLI1 (Hsa)
- Cyt-c-d (Cytochrome c distal): implicated via orthology, IEA based on CYC1 (Sce), CYCS (Hsa)
- Ptp4E (Protein tyrosine phosphatase 4E): implicated via orthology, IEA based on ptprja (Dre)
- alphaTub85E (alpha-Tubulin at 85E): implicated via orthology, IEA based on TUB1 (Sce), TUB3 (Sce)
- Src42A (Src oncogene at 42A): implicated via orthology, IEA based on SRC (Hsa)
- GATAd (GATAd): implicated via orthology, IEA based on GATA1 (Hsa), Gata1 (Mmu)
- ldbr (lariat debranching enzyme): implicated via orthology, IEA based on DBR1 (Hsa)
- Gale (UDP-galactose 4'-epimerase): implicated via orthology, IEA based on GAL10 (Sce), GALE (Hsa)
- Cyt-c-p (Cytochrome c proximal): implicated via orthology, IEA based on CYC1 (Sce), CYCS (Hsa)
- Act88F (Actin 88F): implicated via orthology, IEA based on ACTB (Hsa)
- CG8539 (uncharacterized protein): implicated via orthology, IEA based on CPB2 (Hsa)
- ItgaPS4 (Integrin alphaPS4 subunit): implicated via orthology, IEA based on ITGA2 (Hsa)
- CG7497 (uncharacterized protein): implicated via orthology, IEA based on Tbxa2r (Rno)
- CG2915 (uncharacterized protein): implicated via orthology, IEA based on CPB2 (Hsa)
- alphaTub67C (alpha-Tubulin at 67C): implicated via orthology, IEA based on TUB1 (Sce)
- Act79B (Actin 79B): implicated via orthology, IEA based on ACTB (Hsa)
- CG32379 (uncharacterized protein): implicated via orthology, IEA based on CPB2 (Hsa)
- Rap1 (Rap1 GTPase): implicated via orthology, IEA based on RAP1B (Hsa)
- Ptp10D (Protein tyrosine phosphatase 10D): implicated via orthology, IEA based on ptprja (Dre)
- CG6788 (uncharacterized protein): marker via orthology, IEA based on FGG (Hsa)
- zip (zipper): implicated via orthology, IEA based on MYH9 (Hsa)
- aop (anterior open): implicated via orthology, IEA based on ETV6 (Hsa)
- CG8891 (uncharacterized protein): implicated via orthology, IEA based on ITPA (Hsa)
- CG8562 (uncharacterized protein): implicated via orthology, IEA based on CPB2 (Hsa)
- Nos (Nitric oxide synthase): marker via orthology, IEA based on Nos2 (Rno), Nos3 (Rno)
- CG42264 (uncharacterized protein): implicated via orthology, IEA based on CPB2 (Hsa)
- CG8563 (uncharacterized protein): implicated via orthology, IEA based on CPB2 (Hsa)
- srp (serpent): implicated via orthology, IEA based on GATA1 (Hsa), Gata1 (Mmu)
- CG17633 (uncharacterized protein): implicated via orthology, IEA based on CPB2 (Hsa)
- Act57B (Actin 57B): implicated via orthology, IEA based on ACTB (Hsa)
- CG3294 (uncharacterized protein): implicated via orthology, IEA based on ZRSR2 (Hsa)
- Act87E (Actin 87E): implicated via orthology, IEA based on ACTB (Hsa)
- CG3108 (uncharacterized protein): implicated via orthology, IEA based on CPB2 (Hsa)
- Ets21C (Ets at 21C): implicated via orthology, IEA based on FLI1 (Hsa)
- Act5C (Actin 5C): implicated via orthology, IEA based on ACTB (Hsa)
- CG7560 (uncharacterized protein): implicated via orthology, IEA based on MTHFR (Hsa)
- alphaTub84B (alpha-Tubulin at 84B): implicated via orthology, IEA based on TUB1 (Sce), TUB3 (Sce)
- CG8560 (uncharacterized protein): implicated via orthology, IEA based on CPB2 (Hsa)
- gwl (greatwall): implicated via orthology, IEA based on MASTL (Hsa)

Further genes annotated to more specific terms (19):
- Actn (alpha actinin)
- betaTub56D (beta-Tubulin at 56D)
- betaTub60D (beta-Tubulin at 60D)
- betaTub85D (beta-Tubulin at 85D)
- betaTub97EF (beta-Tubulin at 97EF)
- CG34355 (uncharacterized protein)
- CG9095 (uncharacterized protein)
- Hasp (Hig-anchoring scaffold protein)
- knk (knickkopf)
- MRP (Multidrug-Resistance like Protein 1)
- salm (spalt major)
- salr (spalt-related)
- sens-2 (senseless-2)
- Snmp1 (Sensory neuron membrane protein 1)
- Snmp2 (Sensory neuron membrane protein 2)
- Stt3B (Catalytic subunit 3B of the oligosaccharyltransferase complex)
- su(r) (suppressor of rudimentary)
- tsu (tsunagi)
- Unc-76 (Uncoordinated 76)

Identifier: DOID:1588
Synonyms: thrombocytopenias; thrombopenia; thrombopenias
Parent terms: is a blood platelet disease
Child terms with annotated genes: MYH-9 related disease (1); congenital disorder of glycosylation Ix (1); platelet-type bleeding disorder 17 (1); platelet-type bleeding disorder 15 (1); IVIC syndrome (2); Jacobsen Syndrome (1); X-linked thrombocytopenia with beta-thalassemia (2); acquired thrombocytopenia (2); thrombocytopenia-absent radius syndrome (1); thrombocytopenia due to platelet alloimmunization (4); Thrombotic Microangiopathies (7); Isolated Macrothrombocytopenia (6)
